# Abnormal Cognition MP:0014114

Organism: Mus musculus
Source: Enrichr library MGI Mammalian Phenotype Level 4 2024
Set type: genes associated with a phenotype
Resource: http://www.informatics.jax.org/

Genes (9):
- Comt (catechol-O-methyltransferase)
- Gnptab (N-acetylglucosamine-1-phosphate transferase, alpha and beta subunits)
- Hnrnph2 (heterogeneous nuclear ribonucleoprotein H2)
- MORC2
- Ptchd1 (patched domain containing 1)
- Rtl4 (retrotransposon Gag like 4)
- St3gal5 (ST3 beta-galactoside alpha-2,3-sialyltransferase 5)
- Tardbp (TAR DNA binding protein)
- Trim67 (tripartite motif-containing 67)
